GO term: oligopeptide transmembrane transporter activity
Species: Candida parapsilosis CDC317
Database: Gene Ontology annotations
Description: Enables the transfer of oligopeptides from one side of a membrane to the other. Oligopeptides are molecules that contain a small number (2 to 20) of amino-acid residues connected by peptide linkages.
Identifier: GO:0035673
Parent terms: is a transmembrane transporter activity
Child terms with annotated genes: ABC-type oligopeptide transporter activity (1); tetrapeptide transmembrane transporter activity (1)
Aspect: molecular function
Evidence codes: IEA electronic annotation

Genes annotated directly: enables, IEA (10):
CPAR2_800240 CPAR2_807910 OPT7 OPT8 CPAR2_807900 OPT6 CPAR2_800250 CPAR2_807890 CPAR2_800230 CPAR2_701630

Further genes annotated to more specific terms (2):
- OPT1 (oligopeptide transporter)
- HST6 (ATP-binding cassette alpha-factor transporter)
